Organism: Homo sapiens
Source: Harmonizome dataset GWASdb SNP-Phenotype Associations
Set type: phenotype
Association: gene-phenotype associations by manual GWAS curation
Measurement: genetic association by data aggregation from genome-wide association and other genetic association studies

Genes (559):
HPR, HCP5, LST1, MICB, MUC22, HLA-B, PSORS1C1, TNF, HLA-C, TNXB, SKIC2, SNORD48, PSORS1C3, ATF6B, C6orf47, AIF1, ABHD16A, CDSN, PRRC2A, NOTCH4, TSBP1, GPSM3, ATP6V1G2-DDX39B, MICA, MUCL3,
HCG27, CXCR6, DDX39B, CCHCR1, FKBPL, LTB, TAP2, PARD3B, C2, NELFE, CDK14, POLR1HASP, RNF39, TRIM26, MUC21, C6orf15, RYR3, DDR1, HAVCR1, HLA-DOB, FGF14, MAN1C1, SNX31, CACNA1C, GNL1,
SRPX, LAMB4, GRM5, SLC8A1, NBEA, OR12D3, POLR1H, TRIM31, HCG18, DGKI, NALCN, BICRA, TCF19, GRM8, LOC100129636, SLC26A7, GPSM2, TRIM10, MCM8, EPHA5, LOC728989, CYP7B1, POU5F1, B4GALT1, DMD,
NEDD9, SOX5, WDR27, BTNL2, ADAM18, MAST4, UBE4A, PNPLA6, TRPM3, ABCF1, HLA-DMA, DYSF, AOAH, CLCC1, NSL1, PPP1R18, MCCD1, ITGA11, PSORS1C2, EVI5L, RXRG, LOC100506371, CRACR2A, CACNA1E, MICAL2,
DYRK1A, GPC5, CMTM8, LTA, SFTA2, NAV2, ZFP90, BRD2, CTNND2, SHC4, FAM174B, SLCO5A1, TGFBRAP1, HMGXB3, ZDHHC19, AHRR, BCAT1, GTF2H4, GRIN2A, PC, CLASP2, ANGPT2, HLA-DQA1, PAG1, TATDN3,
HCG9, GALNT14, DAB1, C1orf174, RPS6KA2, GAS7, MRPS23, ABCG1, PPP1R11, VARS2, TRIM15, NLN, TLL1, DLC1, CHD4, GLIS3, FAM227B, AGBL1, FLOT1, S1PR1, PRKAR1B, LOC728730, PRPH2, HMCN2, TUBB,
CSMD2, TLR8, TNR, LIMCH1, PPP1R12B, CDK4, RORA, STRN, ZMYM6, LINC01194, ARHGAP6, ADAMTS9-AS2, PCOLCE2, EIF2AK1, OCA2, IL2RB, TCF7L2, RBFOX1, CDC42BPA, TC2N, PROM1, ATG2B, WSB1, EIF3J, AKIRIN2,
SLIT3, CCRL2, VSIG10, SRBD1, GRHL2, SLC22A1, SLC35A1, FOXK1, CSRP2, ZDHHC17, ENTREP2, CDH23, DLGAP1, DOCK5, MYOM3, SDK2, NCOR2, GRID2, COP1, PCNX2, THBS4, FER1L6, SLC2A9, SPP2, CAPN10,
XPO5, NRXN1, GALNT11, LYPD4, IL1RAPL2, MALRD1, CHMP4C, SORCS2, PLAC1, PXYLP1, MS4A14, MACROD2, BUD23, HK2, KRT7, FAM107A, IPO7, KCNC1, TNN, ERICH6B, CDCA8, CDK6, PCM1, ZNF514, ZNF2,
FRMPD4, PROX1-AS1, C2orf42, MYO10, GRAP2, AP1B1, PAK5, ATXN7L1, MLLT3, ETV6, ZNF639, RASGRF2, SLC7A11, PRSS55, IRF2, TSSK3, RHOT1, CCDC6, RBBP8NL, KDM4C, TTC13, CPA6, LOC100128993, CYFIP1, SYNDIG1,
BRCC3, BDNF, PKNOX2, TOP6BL, NKAIN2, ZNF385B, LRRC4C, KLHL1, IPO8, ATP2B3, PTPRT, ZFHX4, AAA1, SGCZ, PDE8A, RALGAPB, RASA1, ERBB4, VWA8, SRC, ADCK1, SLC1A3, AP2A1, HAO2, MYT1,
MBNL2, LTBP1, FOCAD, MOG, KCNIP3, PGLYRP4, RNF130, DYNC1H1, AHCYL2, LINC00299, ASTN2, CSNK1G1, POU6F2, TRIM40, PTPRK, LRRTM4, PCLO, GALNTL6, TRIM55, ESRRG, PRRX1, ELP2, DYNC2H1, MROH9, CREB5,
PSTPIP2, CLEC3B, MIR100HG, TGIF1, PDE1C, INO80C, SLMAP, TIMM44, RERG, TMLHE, PITPNC1, FAM168A, NCAPH2, ANO3, CPPED1, ASIC2, BARX2, DUSP14, DERL1, TBC1D16, SUSD6, MSI2, FUT9, COL14A1, RALYL,
RSPH9, NUP155, ZFP64, GNPTAB, COBL, CRHR2, GNG12, TRAPPC12, EFCAB8, TRAF1, SCN4B, ASB9, BAZ2B, GRAMD2B, ANKFY1, NRTN, KSR2, FCHSD1, FCRL3, SDK1, FREM1, ATP11B, SLC39A11, ALK, DENND6A,
OLFML2B, SEMA5A, GRIA1, ARNT2, STON2, ZNF143, ST3GAL2, LSAMP, IL7, ITSN1, ARHGAP26, FAM135B, RPF2, WWC2, PLB1, FRAS1, NBN, SDCCAG8, CNTRL, CFI, GUSBP1, ABCA17P, LOC284395, MYPN, SEMA6A,
TASP1, P3H3, CLSTN2, SIPA1L1, LOC100506354, RIN3, TXK, CMPK2, PIK3C2B, NAP1L4, CDKL3, SCHIP1, ATP6V0A4, PATE1, ANK1, MAP3K4, LCP1, TNS1, GRM7, ITIH3, TYR, IL23R, RAVER2, ELMO1, DYNC1I1,
PPP2R2C, PLAG1, AMPH, ZNF664-RFLNA, CCDC102B, GNG4, SPOCK2, FYCO1, PLXNC1, CFAP20DC, TRPV1, CSMD1, DEPTOR, UPP2, FAT1, DIS3L, NAALADL2, SCD5, LETMD1, ARK2N, RBM47, ARHGAP18, KIRREL3, ATP10B, RBM42,
ZSWIM5, LVRN, LYN, PPFIA2, CYRIB, MMP27, ST6GAL1, SPPL2A, PRCC, ZFHX3, SMYD3, LRRC2, CNOT4, KLHL38, FBP2, PDE5A, RAI14, PHACTR3, ANTXRL, CEP55, SIPA1L2, SLC13A3, PTPRD, ITPR1, PDSS2,
FGF6, RSPO4, MAD1L1, GM2A, SLC25A21, LRP4, KCTD18, PTPRZ1, CALN1, CNTN4, SCNN1B, ACOT12, CCSER1, ALDH18A1, CARMIL1, GOLGA6L2, CPNE4, MDFIC, PTEN, GALNT8, HMGCLL1, TTC39B, NUMB, ZNF804A, KCNA6,
MYT1L, SLIT2, CHL1, HAUS1, PRDM11, DPYD, SLC6A17, EMCN, LMOD3, CDIN1, GRIA4, TBC1D32, PRUNE2, INPP4B, TRIM39, LOC643542, MRGPRE, ZBTB20, SPRED2, GABBR2, B3GNT3, UNC13C, WASF3, CFAP61, ALX4,
FSTL5, COL22A1, TRPC1, NTM, AKAP6, SOBP, ITGA1, ADARB2, HS2ST1, SPNS2, LDLRAD4, GNAL, CDKAL1, NXN, PDE3A, NFIB, GRIK4, SSBP3, ATP5F1A, ZDHHC21, CASQ2, TAFA1, DNAH14, STK38, CUBN,
GRIK1, CLIC5, DGKB, KCTD1, TIAM1, FHOD3, GFRA1, ATP8A1, CELF2, ETV1, TREM1, TEK, VRK3, TRIM9, ERGIC2, ANKS1B, FMN2, IRAG2, ATF3, PLG, EVC2, PPP1CB, WWOX, KCND3, UBQLNL,
PPT1, HTRA1, CACNB2, UTRN, LOC729911, NR2C2, USP36, PEX10, CDH12

Gene list: immunodeficiency
Link: http://jjwanglab.org/gwasdb/gwasdb2/gwasdb2/go_trait/HP:0002721
